positive regulation of vascular associated smooth muscle cell proliferation (GO:1904707)
Rattus norvegicus, miEAA, GO Annotations indirect mature

microRNAs (11):
- rno-miR-320-3p
- rno-miR-1-3p
- rno-miR-290
- rno-miR-132-3p
- rno-miR-338-3p
- rno-miR-664-3p
- rno-miR-30e-5p
- rno-miR-125a-5p
- rno-miR-30c-5p
- rno-miR-29b-3p
- rno-miR-206-3p
